Factor: ZFY (zinc finger protein Y-linked)
Organism: Homo sapiens
Source: ChIP-Atlas target genes
Method: ChIP-seq peaks within 1 kb of the transcription start site, averaged over public experiments; at most 1,000 genes are listed

Genes ranked by mean peak score (1000):
PCBP2 INO80D SELENOT PRCC PSMD3 ZMYND11 FBXW4 UBAP2L LTAP1 UPF1 NDFIP1 TRDMT1 NRF1 KLHL9 ATG2A ANKRD40 SETD2 ATXN7L3B EIF2D NPAS4 RWDD1 INTS2 UBE2L3 KDELR1 CDC27
NAA25 PSMD14 ZNF319 USB1 UBE2J1 ANKRD52 KDM3B HECTD1 UBE2I ZFY CIZ1 MRPS2 PIERCE1 DHX30 PYURF PIGY HERC3 LTV1 TEFM NSD3 DCPS KATNBL1 POLG PCNX4 DDX59
PSMA1 ZGPAT ARFRP1 MED15 ELAC1 NAE1 ZNF112 THAP3 SNRPB2 SLC30A5 SNRPB MARK2 FAIM XKR7 NSMAF ACYP2 CWC25 HUS1 VPS4B CNOT4 ZC3H7B RANGAP1 SPIDR IQSEC3 TMEM18
MRPL19 RDH14 TFAP4 TBCA SKP1 TAF13 NHEJ1 FAM133B ANKAR DPP3 WWP2 ARL2BP ZNF180 NDUFB2 TOP2B MARCHF5 CPEB3 SMAD5 RBBP6 SOX6 C11orf58 FRS2 NRDE2 TENT2 SENP6
SUPT16H METTL17 SMARCAL1 ZYG11B LUC7L CUL5 TUBD1 RPS6KB1 MGRN1 DCAF5 RSPH3 USP14 EAPP ZNF407 CDIP1 DTD2 RSRC1 VRK2 ZNF460 LARP1B SULT6B1 CEBPZOS EDF1 SCYL1 SZRD1
CCNDBP1 HDDC2 ZNF337 CREBZF NUBP1 WDR45B SNRPG TEX14 RAD51C SLTM GPD1L TSLIG3B MLST8 RNF14 SREK1IP1 CWC27 RBM45 AFG3L2 ZNF605 ZFX CUL1 XRCC5 SMIM26 USP40 MTMR9
NDUFB10 SDHAF2 CPSF7 VARS2 CTNNBL1 VWA8 AK3 E2F4 ZCCHC8 TMEM115 ORC4 MBD5 CNIH1 ERLIN2 MARCHF7 FAM120B TADA1 TUFM SH2B1 SWSAP1 RPL37A EXD2 POLR3E TLK2 C2orf42
ZNF721 PIGG PLEKHM3 RPSA PCM1 ZSCAN26 AP5S1 ZC3H14 LAPTM4A CDKN2AIP ZNF783 RIC8B XRN2 ZNF606 ABT1 PHF3 TMEM106B RPTOR EIF4H NDUFV2 RUSF1 NCOA7 SUPT3H DYNLT2 RBM28
ERMARD ZC3H11A PSMD7 C17orf75 ZNF26 KAT2A GOSR1 UFSP1 RAB22A DIS3L SMARCE1 TARDBP UBOX5 FASTKD5 TM9SF1 GOLGB1 SNX27 AZIN1 VPS4A ZMYM4 PSMD6 NCOA5 NIPBL TRAM2 SF3A1
CCDC157 C1QBP PTDSS1 MTERF3 ZNHIT2 SRSF11 RPL21 GTF3C3 ZKSCAN8 DHRS4 MED26 MAP2K2 ALDH7A1 HSD17B12 SH2D6 NIPSNAP2 BAZ1B TSPAN10 NPLOC4 CARS2 DAXX LEMD2 SRP14 INTS15 PDXDC1
PRDM4 CCDC174 PA2G4 PARK7 GSK3A CHD8 VCP ZNF37A RAB2A SRSF4 EIF2AK4 STX18 CCNL1 NGDN DENND6A ACBD6 ZNF500 DPH5 ZNF778 EIF2S2 HEMK2 MON1A BHMT2 RPS15 CMTR2
FYCO1 RBM17 CDC16 RPP21 CHD1L C10orf143 ARIH1 REEP3 RBM25 JMJD1C SMU1 MFF TMX4 IFT88 ZBTB45 SLC25A3 SPTSSA EXOC2 LOC100287896 LIPT2 ATP6V1G1 RIMOC1 XRRA1 SPCS2 WAC
HEXD MRPL4 ARHGEF7 ZNF326 RAD54L2 H6PD MAP2K4 AP3M2 ZNF282 C4B_2 C4B EFTUD2 DNAAF19 ITFG2 RBAK-RBAKDN RBAK SEC24B SCNM1 PSMD8 LYSMD1 WDFY1 USP10 PET117 KAT14 EEF1AKMT1
DPY19L4 DDX19A CLK3 DDX19B AARS1 KIN ATP5F1C MTX2 MOB4 TTC8 TMEM9B PSMD12 PPAN-P2RY11 PPAN ANO10 ABHD5 SNX4 MKLN1 PDCD2 PIGU TRMU SNX5 MGME1 UTP15 ANKRA2
CPLANE1 ZMPSTE24 PPP4R3A MRPS16 EIF3B RBM6 AAR2 PLEKHA1 GLUL C1orf53 CKAP5 NEK9 LOC110384692 C4A GCFC2 DIS3L2 DNAJC19 BTF3 KANSL3 PDE12 CLCC1 PSKH1 HDAC4 LRRC47 THAP5
DNAJB9 OPA1 ATG14 ZNF543 POLK CERT1 ATIC RNF24 TM9SF3 SURF4 NDUFC2-KCTD14 NDUFC2 ENOX2 BMS1 MIPOL1 ARMH3 RINT1 FBXO5 ZUP1 NELFA NCKAP1 TXNRD3 FAM53C CDC25C ALDH5A1
TMED10 LSM5 COX5B PARD3B ATG4C NMT1 DCAKD ZNF426 MRPL17 HAT1 DNAJC30 BUD23 BOD1 SOCS6 RPLP2 PLPP7 FNBP4 TRRAP ZC3HAV1L SACM1L UIMC1 ZKSCAN2 UNC50 COA5 TRPC4AP
FER LRRC40 FPGS TACO1 LONP2 ABCC11 SPAG16 CCDC117 SNRNP70 RCBTB2 ZNF398 VPS36 FHIP2A TIRAP ZSWIM7 TTC19 SCOC SLC35F5 EMC4 CHD1 SRSF10 RNF115 POLR3C CGGBP1 YLPM1
YIPF4 SOD1 CPPED1 C3orf38 AFF4 ZNF71 RBBP9 API5 MANBAL POMZP3 DDX47 CNIH4 NUDCD3 RC3H1 TARBP2 SLC39A9 NDUFV3 ERH LTBR TENT4B STX16 PRKRA PJVK EXOSC6 SNRPD1
MAGEF1 DPH7 ANGEL2 ERI3 LYSET SP140L MOAP1 RNF141 COG7 PUS7 ZNF565 ZNF146 GFUS QSER1 MRS2 CASD1 SIL1 C19orf12 DNM1L PDCD7 MRPL24 PHRF1 LAMTOR5 IFT57 ACAD9
UBR2 SAYSD1 UCKL1 ZDHHC1 SLC24A1 INTS14 RBSN R3HCC1 TBP RNPEP PSMB1 CLPP CCT7 SLC22A5 FBXO30 MRPL38 TOR1A ZNF195 RRP1B HSF2BP GOSR2 IFT38 RPL3 POGK ZNF280D
USP47 RBM41 NT5C3A CSE1L THADA SLC35B3 SRRM2 RPL22 TFPT SCLY RPS12 PRPF31 LAMP1 THTPA ZBED8 CEP162 VDAC3 TUBGCP6 HINT1 GGA2 SRSF6 IPO7 LANCL1 CPS1 TMEM14A
MUL1 MBIP SRSF2 MFSD11 EPM2A DLD NSFL1C CLASRP ZSCAN25 CTSL RHOB CPSF6 COPS6 URI1 TMEM138 CYB561A3 DNAJA2 C15orf61 GHITM ZNF518A PPP1R9A DUS1L CAND1 ARPP19 ANKRD36C
EIF3M CYP20A1 PAXIP1 CENPC OSCP1 RAD50 CCNT1 PIGO SS18L2 SEC22C RTEL1 RPL27 SP100 MOB1A COPB1 NUP54 KIAA1191 CC2D1B FAM91A1 ZNF143 TCTN1 FOXJ2 ZNF420 RITA1 HINT3
DDX54 NUDCD1 CRTAP RPL37 TNPO1 MACROH2A1 TAF8 TTC12 PPP2R3B RNASEH2C UFL1 RBM14-RBM4 RBM14 PMS2 AIMP2 CNBP RETSAT ZNF32 ZNF484 DYNC2I1 BRMS1L TRIM44 NDUFAB1 SENP5 ZNF322
KDSR FARSB HSPA5 TRIM52 PITHD1 SPG11 FAM168A COA3 CNTD1 MANSC4 KLHL42 HIP1 XPC PSMB5 LSM3 AMBRA1 ERCC1 TMED4 STYXL1 ZNF654 CEP20 HNRNPH1 STK16 GLB1L KRIT1
ANKIB1 SNX17 EIF2B4 PTPMT1 FBXO38 CELF1 PPP2R2A KPNA2 ZNF746 SMARCA4 ATP5MC3 TMEM177 TMEM147 MALSU1 TRIT1 DTWD2 DICER1 SUMF1 HAPSTR1 NXF1 CUL3 TRIM28 REXO5 NAPEPLD MANEAL
ERI2 FIGNL1 AHCY TDG NICN1 DCP1A SART1 DHX9 ZNF425 ARFGAP1 ZNF12 GLO1 CCNC DYNLRB1 ZDHHC21 RRS1 HACD3 ABCF1 C16orf46 ZNF627 MEN1 PCTP ARL14EP CHMP4B C8orf33
ATXN10 NUDT2 KIF24 FERMT1 PEX39 RALGAPA1 PSME4 DYNC2LI1 RBM18 MRRF VPS16 PCED1A DENND1B ARMC1 TMEM129 TACC3 ADAM17 BCL2L1 ZDHHC17 CLCN7 NAT10 PBRM1 GNL3 DENR LIMS1
ANKRD36 MDM4 RPLP0 IFT74 MSANTD2 TRAF6 RAG1 SLC36A4 GTPBP10 STXBP5 NUP133 RPL5 PM20D2 RAE1 MRPS26 METTL8 DCAF17 SETX KIAA1586 FANCD2 NCAPG MRPL53 MRPL21 IGHMBP2 SAXO1
RRAGA HMGCS1 COQ8A SGF29 GSAP TGFBRAP1 KHNYN CBLN3 SLC44A1 PCNP HERPUD2 SNAPIN OLA1 WRNIP1 ZNF862 TOMM20 PRKACA OSBPL8 NUP214 SNX9 ATAD1 SUGP1 MLH3 MAU2 STARD3
CCDC91 LRPAP1 CCT2 ZBTB7A KBTBD7 UBE2V2 FKBP3 TARS3 FBXO21 CPQ ERCC3 BTRC ZBTB43 ZDHHC24 DYNLT1 ACTN3 CBFB ZC3H7A SPATA20 ACSF3 RMDN1 CPNE3 PSMC6 LRP11 C6orf89
BBS5 YTHDC2 TMEM242 MLF2 FASTKD4 SNRPC HNRNPC TRIAP1 HM13 ZC3H3 SCCPDH LUC7L3 CLPX RNF146 FBXL4 GOT2 RPS7 ELOVL1 USP45 DSCC1 YEATS4 PTOV1 GOLGA1 ZNF451 ZNF621
PPRC1 ZNF497 ZNF48 RGPD8 RGPD5 THUMPD2 BZW1 PCID2 HIPK1 CUL4A ZNF561 ZNFX1 THAP1 RPLP1 PRPF8 PDCD6IP MSH6 TXNDC17 KIAA0753 CAPN7 FAN1 LOC100289561 NMNAT1 LZIC PLGRKT
STK3 SRF IMPA2 POM121 RGPD6 LARS2 MBTPS2 PRADC1 PAIP1 MFSD1 VPS45 SOCS7 DUS2 DDX28 ERGIC3 PFDN4 MBD3 TRAK2 STRADB ZSCAN30 PRPF39 MRPS15 EIF1 TMED7-TICAM2 TMED7
DNAJC27 ARL6 VPS29 RAD9B ZNF343 STX17 G2E3 FH COPZ1 CFL2 ZAR1L RPP38 CHAMP1 BRCA2 IBA57 RPS6 ZFP30 YBEY PSMA6 MCM3AP INVS ERP44 YRDC NANP C1orf122
EMC8 COX4I1 GOPC WDFY3 TMEM234 PI4KB MED16 EIF3I CEP78 VPS37A RPS3 CNOT7 TRPM7 SLC35D1 NDUFA10 HAUS4 ATPAF1 NUP153 SESN1 CEP57L1 CHCHD2 ACOT7 USP24 BNIP2 SRRT
U2SURP TSEN15 TMEM209 BECN1 PMS1 ORMDL1 ATG10 TMEM62 MIS18BP1 FUCA2 UBQLN4 REPS1 LAMTOR2 RBIS SUN1 G6PC3 BET1 LSM14A FAM168B DOP1A LZTR1 NOL12 NUCLEOLIN METTL16 SMIM10L1
PRH1-TAS2R14 EXOSC2 DNAAF8 ANKS3 RNASEH1 APPL2 LRRC37A3 CD320 SNRNP35 NAXE ITGB1 HASPIN EIF3CL EIF3C C5orf24 ZNF346 ZC3H15 AKAP7 ZNG1B NDUFB4 COPG1 DFFA ZNF546 PWP1 PEDS1-UBE2V1
PEDS1 MRPL3 COLEC11 ABRAXAS2 MTMR10 CAPN10 REPIN1 ZNF624 FEM1C WDR90 CEP350 GINS1 DDRGK1 PSMB2 DUSP28 ANKRD46 ANKMY1 PTPN1 FEM1B FBXO6 DYNC1I2 CLNS1A GLE1 CRTC2 ZSCAN12
